GO term: cellular response to food
Species: Canis lupus familiaris
Database: Gene Ontology annotations
Description: Any process that results in a change in state or activity of a cell (in terms of movement, secretion, enzyme production, gene expression, etc.) as a result of a food stimulus; food is anything which, when taken into the body, serves to nourish or build up the tissues or to supply body heat.
Identifier: GO:0071240
Parent terms: is a response to food; is a cellular response to chemical stimulus
Aspect: biological process
Evidence codes: IEA electronic annotation

Genes annotated directly (1):
- TRPA1 (transient receptor potential cation channel subfamily A member 1): involved in, IEA
